Organism: Homo sapiens
Source: ChEA3 tissue library, hematopoietic
Content: genes co-expressed with the factor in samples of this tissue

Co-expressed genes (300):
KRT19, DSP, KRT7, KRT14, KRT5, SAA1, KRT6A, PKP1, KRT17, KRT6B, LAMB3, ADGRF4, S100A14, GJB3, NLRP3P1, PTHLH, LAMC2, ITGB4, SFN, SERPINB5, TNS4, SAA2-SAA4, PERP, FGFBP1, LCE3D,
EPHA2, TRIM29, SLC8A2, S100A2, C1orf116, COL17A1, ITGB6, SNAI2, RAB25, LAMA3, CKMT1A, SERPINB3, ALDH1A3, CLDN1, EGFR, CKMT1B, RSPO4, CBLC, COL4A6, S100A7, SPRR1B, FAT2, SEMA3F, IL1A, SH2D5,
GRB7, AC234582.1, TACSTD2, KLF5, PMEPA1, BNC1, ANXA8, FHOD3, KCNS1, CDS1, CH507-42P11.2, MET, C1QL1, SACK1H, BCL9L, PCDH1, F3, ANXA8L1, SDC4, PERM1, CDH3, KRT6C, ARHGEF16, FBXO2, TGFA,
NKX2-8, PLCH2, ITGA3, CEP170B, ITGA6, ERRFI1, DAB2IP, GJB5, DDR1, GJB2, CNOT12, MST1R, TENT5B, SEPTIN10, ZBTB45P2, HS6ST2, IGFL1, C19orf33, SOX15, ARHGEF34P, NIPAL4, SLC7A5, CAMSAP3, SOX9, SDC1,
CAMSAP2, LCE3E, ZIC2, CLDN7, RHOD, LAMA5, SACK1B, SBSN, KRT16P5, TGM1, KLK14, OVOL1, IRF6, LGR4, RP11-456N14.6, UCN2, SCNN1A, LAD1, PTPRF, DLX5, SCD, SH3PXD2B, ANLN, NAGS, TMEM54,
COL7A1, IRX2, MYO1B, FSCN1, MAL2, DAG1, SPRR3, KIAA1217, AHNAK2, GLI3, PTPRU, CAV1, BARX1, PPP1R14C, PACSIN3, ITPR3, RP11-757F18.3, PPL, FLRT3, FOXA1, KRT16P2, YBX2, EPAS1, GCK, DKK3,
PLEKHN1, CDC42EP1, SERINC2, NECTIN1, EPS8L2, BAG3, SPRY4, HAS3, PKP3, CLDN34, ARHGEF5, SHC1, CLCA2, TUBA1C, ISM1, TENM3, HOXA13, BMP2, KRT8, SPRR1A, CALML3, CCK, NTF4, EHF, PORCN,
FLNB, MATN3, ARHGAP40, LAMB1, AMOTL2, GATA6, ASS1, FBN2, KRT18, MRGPRX4, AGRN, TEAD1, LGALS7, WLS, SLCO2A1, DSC3, ITGA2, SP9, SP6, MMP14, ONECUT2, AFDN, TGFBI, LRIG3, HSPB1,
UQCRFS1P2, CADM3, FAT1, EFNB1, PODXL, CDKN2A, IVL, SALL1, FIBCD1, KCNQ3, EVX1, GJA1, FOSL1, FSTL3, RAPH1, EFS, PLXNA2, ERF, IRX2-DT, OSMR, ALDH3B2, PRTG, RRBP1, SOX17, SHISA6,
EEF1A1P5, TEAD2, HRCT1, DIO3, NKX1-2, ENTPD2, PHLDA2, MYL7, SIX2, AJUBA, IGSF3, GPX3, LYPD6, CRYBB3, CLDN6, IER3, ITGB1, SNX7, SFRP2, CRCT1, ELOVL4, RNASE7, MTSS2, VSTM2L, JPH2,
OR7E101P, BAMBI, PXN, RP11-1223D19.6, KRT16P1, ATN1, SERPINH1, GPR37, OR5BA1P, SP5, RPRM, IRS4, LIN28A, KRT16P3, SMTN, ACSL3, TNFRSF12A, INHA, CTD-3074O7.7, CEP55, GAS1, COL11A1, HAND1, CLTB, ESRP1,
SRC, NFE2L1, LRRN1, MT2A, KRT16P6, PLEC, PSAT1, RP1-20N18.10, RIPK4, TERT, NTS, ZIC3, B3GNT3, WBP1LP2, PITX2, FTH1P2, BMP4, ATP2A2, NUAK1, IRS1, PLCG1, DNAJB5, ATP1A1, KIRREL1, AMIGO2

Transcription factor: TFAP2A (transcription factor AP-2 alpha)
